FENTANYL CITRATE
Homo sapiens, DSigDB

Evidence: approved drug, PubChem bioassay activity

Targets (1):
- OPRM1 (opioid receptor mu 1)
